Organism: Dictyostelium discoideum
Source: Gene Ontology annotations
Aspect: cellular component
Evidence codes: IBA biological aspect of ancestor

Genes annotated directly (3):
- DDB_G0274687 (hypothetical protein): part of, IBA
- mybL (hypothetical protein): part of, IBA
- DDB_G0293830 (hypothetical protein): part of, IBA

GO term: snRNA-activating protein complex
A protein complex that recognizes the proximal sequence element of RNA polymerase II and III snRNA promoters.
Identifier: GO:0019185
Synonyms: SNAPc
Parent terms: is a transcription regulator complex
